dental caries
Homo sapiens, Harmonizome dataset DISEASES Experimental Gene-Disease Association Evidence Scores

Localized destruction of the tooth surface initiated by decalcification of the enamel followed by enzymatic lysis of organic structures and leading to cavity formation. If left unchecked, the cavity may penetrate the enamel and dentin and reach the pulp. The three most prominent theories used to explain the etiology of the disease are that acids produced by bacteria lead to decalcification; that micro-organisms destroy the enamel protein; or that keratolytic micro-organisms produce chelates that lead to decalcification. (Experimental Factor Ontology, EFO_0003819)

Set type: disease
Association: gene-disease associations by integrating evidence from experimental studies
Measurement: genetic association by data aggregation from genome-wide association and other genetic association studies

Genes (49):
LYZL2, AJAP1, ABCG2, RPS6KA2, TRIB2, EDNRA, CDKN3, ADAMTS3, EPHX2, SPSB1, ATXN7L1, WSB1, PROM1, ZNF98, PLPPR5, BOC, SIDT1, LPAR3, NT5DC1, PHTF2, ABCB5, LZTS1, ELF4, TNFRSF6B, PCDH9,
SGK1, MMP16, NFASC, EXOC2, DYM, CTNNA3, FZD1, ANKRD12, IL17D, ABRA, KRT8P11, MAP3K7CL, WWOX, TGFBR2, SLC25A10, CHST9, SCN9A, MYO16, ZNF804B, APBB2, MPPED2, MTMR4, ISL1, LIN7A
